Organism: Homo sapiens
Source: Enrichr library Rare Diseases AutoRIF Gene Lists
Set type: genes associated with a disease
Resource: https://amp.pharm.mssm.edu/geneshot/

Genes (160):
UCHL1, PAX5, PTPRC, CD207, RAB27B, HLA-A, CD1C, TNF, EML4, MAP2K2, UNC13B, STAR, CD244, IL10, EBP, SMPD1, GZMB, BCR, TNFSF11, MUC1, STAB1, KL, CHD4, CCL2, PDGFRA,
UNC13D, PTPN11, STX11, ARAF, CD5, IL2, NAGA, IL16, CASP3, NTRK1, NF1, GNLY, GAL, APOD, MAL, IL11, KRAS, IL1RN, FHL3, CAPS, CCL5, GFAP, NRAS, CPM, HNF1A,
LMNA, IL13, NF2, RAB27A, JAK2, PTPN6, CD36, SRL, PRF1, ACD, LUM, GPT, MTOR, KIT, GAN, XG, PGM1, FAS, MITF, LAT, ITCH, ALK, BCL3, APOE, FHL1,
CD79A, PTEN, FIP1L1, IVL, ICAM1, CALR, SCD, CCR5, CXCL10, MIA, POLE, HP, CD84, TNFRSF11B, CAPS2, RPL22, MIP, TNN, CXCR4, VIT, SH2D1A, SCT, IL18, CD2, APOB,
SARS1, RELA, CCL3, EGF, VEGFA, KIN, TIA1, CR2, EBNA1BP2, DRC1, SRC, CCL4, INA, NOTO, ADM, CD163, TNFRSF11A, NTM, CSF3R, ABL1, TYK2, CRP, IL15, IDE, AGL,
MYO5A, CD14, FASLG, CD79B, PFN1, PIK3CA, TTPA, SHF, CD34, CDKN2C, CD44, FHL2, CD1A, PCNA, CDKN2A, CD4, CD68, PDGFRB, TG, BRAF, CXCL9, PIR, S100A1, NODAL, POMC,
NCR3, RS1, KY, CD19, ECD, MKI67, RAN, CGA, MAP2K1, CD7

Gene set: Histiocytosis Non-Langerhans-Cell
